positive regulation of behavioral fear response
Homo sapiens, miEAA, miRPathDB GO Biological process mature

microRNAs (1):
hsa-miR-23a-3p
